# RPL39

Organism: Homo sapiens
Source: Enrichr library huMAP
Set type: proteins that physically interact with the named protein or belong to its complex
Resource: http://proteincomplexes.org/

Genes (12):
RPL27A, RPS5, RPS20, RPL30, FAU, RPL3L, G3BP1, RPL11, RPS15A, RPS9, RPL21, RPL3
